# BPTF (bromodomain PHD finger transcription factor)

Organism: Homo sapiens
Source: ChEA3 tissue library, hematopoietic
Content: genes co-expressed with the factor in samples of this tissue

Co-expressed genes (300):
SLC9B2, RP11-432M8.20, RP11-19N8.3, RP11-27G13.5, OR4A15, RP11-466J24.1, IFNL1, AKR1D1P1, ZNF101P1, RP11-432M8.9, RP11-216M21.9, USP9YP13, CLRN3, VN2R9P, RP4-633H17.2, TRIM51HP, CENPIP1, VN2R3P, TFB2M, RPL12P35, KMT2A, MOB4, UBE2E2, CTNNA1P1, RP4-545C24.5,
AC005255.5, RP11-9G10.1, HMGN2P9, RPL7P31, HMGN1P17, ADH5P3, HMGN2P32, FICD, RP11-432N13.2, RP11-344G13.2, TCP10L3, SPAG11A, TMEM60, EFCAB8, RP11-552O4.2, RP11-959F10.5, PAX6, AC007395.4, HMGB1P31, HIRIP3, RP1-164F3.8, RP11-203I2.2, BRD7P2, CEP295NL, TUBG1P,
NAGA, FADS2B, BCAT1, RP4-614C10.3, RPA2, FAM25G, BCKDHA, RBM14-RBM4, SNRPCP2, KIN, RP11-763B22.11, CERT1, FAM25EP, TTC33, PCMTD1, SHLD2P2, CHD4, RP11-51L5.2, DSC1, DCAF13, LRIF1, RP11-727A23.8, TCP10L, CTD-2510F5.6, COX7A2P2,
SETSIP, RP11-320A16.1, HMSD, NPM1P30, CAPZA2, ROPN1B, RP11-367E12.4, EEF1GP2, OXGR1, CTC-425K20.1, RNF34, HSPA8P16, HCFC1R1, HSPE1-MOB4, ZSWIM2, JAK2, ADH5P4, RP1-72A23.3, RP3-403A15.1, DMBX1, NACAP2, SETP14, IGKV2D-23, DMAC2L, RHOBTB2,
ALG14, COPS3, SUPT6H, ROPN1, CTD-2158P22.1, RP11-533K9.3, AFTPH, MAPKAPK5, RP11-206L10.8, SLC30A10, PSPH, ZKSCAN1, COL21A1, RP11-1267H10.2, MEF2A, RPSAP15, SEC23A, NPB, SWSAP1, HMGB3P4, FAM27D1, EIF2S1, TANGO6, TBCAP3, RGS9,
EPB41L5, CROCCP2, TSPAN10, KLK4, CX3CL1, RD3, RP4-641G12.4, SHE, C14orf93, ZNF252P, RP11-570P14.1, RP11-187C18.3, RP11-824M15.3, AC091633.2, RP11-365D23.4, MAB21L3, PARP14, HYDIN2, PMCHL1, NPIPB4, LYRM1, NKTR, EEF1A1P15, TGIF2-RAB5IF, RP11-810K23.7,
RPSAP49, DNMT3A, HS6ST3, NT5C3AP1, ZPBP, PPIAP6, SMG8, C1orf210, LRRC58, TK2, APOL6, KCTD1, DCAF13P1, MTND6P33, GDAP2, DHRSX, CABP4, PALMD, AKR1C8, RP11-683L23.6, CDY14P, CDY23P, AC073264.10, UGT2B4, OR6C73P,
MTND4P23, RPS2P48, RP11-593F5.1, ABCB5, BLOC1S6, TXNDC15, FASTKD1, ELOCP15, ELOCP8, PPIAP21, HSP90AB3P, MTND4LP3, RP4-706A16.3, ENTREP3, RPS7P1, OR5G1P, NMTRQ-TTG12-1, RP11-362M19.1, CST2P1, PICALM, AC087350.1, RBMY2XP, TPI1P1, KDSR, RP11-163O19.3,
MTND1P1, CTC-233O10.1, PPME1, RAB28P1, ASNSD1, MTND2P3, EEF1A1P14, ATP5F1BP1, RP11-183E24.1, RP11-955H22.2, RP11-72M10.2, MEF2AP1, HSFY5P, RP11-296L20.1, RP11-598F17.2, XDH, CCDC149, ELOCP11, ELOCP16, SLX9, RP11-80F22.16, RP11-25L5.2, CTA-21C21.1, WBP1LP5, SEMA6A,
MSANTD1, CTNNA1, PRRC2CP1, RP1-209B9.2, RP11-197O8.1, OR5AQ1P, RP11-407P2.1, TRIM25, RP11-144A16.4, RP11-121C1.1, RP11-468N14.3, DEFB117, AC004386.3, ZYXP1, RP11-380I20.2, OR5BP1P, ASTN2, HMGN1P34, RP11-475F14.1, MRPS17P3, RAC1P6, CCNI2, PBOV1, RP11-317O24.3, DEFB108E,
AC073465.2, GS1-388B5.6, PLCE1P1, UQCRBP1, RP11-75A5.1, MTCO3P46, RP1-202I21.3, RP11-564H18.1, XKRYP4, XKRYP5, RP1-107N3.2, GAPDHP53, DEFB108A, RP11-103C3.2, SP100, RP11-809F4.4, RCC2P2, ELOCP17, RP11-37O16.8, AP000351.4, MRPS16P3, OR7A18P, RP11-373F14.2, RBM22P7, RP1-138A5.2,
RP11-568A7.1, RP11-374I15.1, CYP3A137P, AC010154.2, AL645922.1, CR753845.1, PRAMEF28P, RP11-105L10.1, CH17-223I5.7, RP11-160K17.1, AC009947.2, BRICD5, TSPY18P, TSPY19P, RP11-507A3.1, GU182354.3, AC087499.8, RP11-627K11.5, FXYD6P3, AC063956.1, AC063956.2, CH17-184J24.5, TSPY21P, RP11-17E15.1, AC005042.1
